Relations of Homo sapiens OGDH in MSigDB transcription factor motif sets, through Pathway Commons

OGDH has its expression controlled by ATF1; ATF2; ATF3; ATF4; CREB1; E2F1; E4F1; JUN; PAX4; SP1.